# hsa-miR-493-5p

Organism: Homo sapiens
Source: ENCORI (starBase), predicted sites supported by Argonaute CLIP-seq

Targets (1359):
GNPTAB, SLC20A1, EIF5, HOMER1, PURA, ZMIZ1, IGF2, UBE2G1, CCDC85C, USP2, BICRAL, SAMD4A, DCUN1D3, AC005192.1, ASB7, XIAP, BHLHE41, CREB5, UBR1, BTG2, CEMIP, SKIDA1, GOLGA5, BBC3, DTX3L,
PARG, SPATA2, ING3, DENND1B, SALL1, ZCCHC2, ATL2, UAP1, DORIP1, RASSF3, ZDHHC7, ZFHX3, MYO9B, STXBP3, ELMOD2, WDR82, TIAL1, SLC2A13, BICD1, PPP1R26, SLC16A7, KDELR2, SLC20A2, CDK17, WBP11,
ZNF431, SHC1, MBD2, GAS1, MORF4L1, CPNE3, RELL1, SIRT1, OMA1, PPP1R3C, SRSF4, CITED2, HELLS, DYRK2, MAPKAP1, DRAM1, PIKFYVE, CCDC82, KIAA0232, FAM217B, LSAMP, USP21, ZMYND8, SAR1B, ASXL2,
ACAP2, PPP1CC, POU2F1, HIPK1, ZNF367, GLI2, BAZ1A, TBL1XR1, MTMR3, TIFA, TRA2B, SPIRE2, RAPH1, NDUFS1, EIF2AK2, ADNP, GNG2, ERBIN, SH2D3C, PGAP1, TMEM130, PARD6B, UGT8, SSX2IP, SP3,
BLCAP, PANK1, PIP4K2A, ATRNL1, RB1, ITSN2, AGAP1, PLEKHA8, POU2F2, GRIA4, KIF18B, EXT1, APLP2, HAS2, GTF3C4, SEL1L, CNOT6L, PAFAH1B2, ETV5, SYNJ1, MAST4, COQ10B, ZBTB44, RPS6KA2, TANGO2,
MECOM, REEP3, ANKRD50, GUCY1A1, ZIC5, ZNF281, ARHGAP5, VPS35, KITLG, MPV17, PRKCA, PKN2, PHC3, MAP4, USP33, HDHD2, HNRNPDL, PNRC2, NFATC2IP, PDE4A, AC132217.2, VAPA, ELF1, DCUN1D1, SOCS5,
RFX7, LPGAT1, PCGF5, ARID4B, EPHA3, ASH1L, ZC3H4, MXD1, IRF2, GRB10, COX11, PPP2R5C, EBF2, SON, AGTPBP1, DCTN2, MCL1, SLF2, ATP2A2, CSNK1A1, MON2, CALU, SNAP23, RAB10, U2SURP,
ATXN1, ZBTB7A, MBP, FAT1, DNAJB14, HMGB1, RAB3C, CCNK, SPRED1, TANC2, LINGO1, NFKBIA, USP6, OSBPL8, USP8, KAZN, SKIL, RAI1, SLC26A6, PIP4P1, EXOC6, CLCN4, HIRIP3, FIGN, SLC7A1,
NR2C2, IDH2, RSBN1, SDAD1, DST, ANKRD17, SEPTIN7, CTNND1, PTPN12, RBM15B, SNX9, UCK2, SREBF2, BBX, SRSF3, LNPEP, AKT3, WDR7, LYRM7, GALNT10, GAD2, UBN2, ONECUT2, PPM1L, PREX1,
HSPD1, HMGCR, PCDH9, ATXN3, UBQLN1, TCF7L2, OXCT1, GABRA2, CACNB2, EFNB2, DPY19L4, RBMS1, VCPIP1, COL13A1, IRF1, PDE4D, SELENOI, KCNK1, RBM27, PAX9, PEDS1, CREB1, RNF214, TMEM87B, SLC38A1,
C19orf12, TSNAX, EID1, PAPSS2, ZNF341, TMTC1, PHF20L1, PGRMC2, CACNG8, USP32, RBM12, LEPROT, SLC44A1, NLK, FAM168B, BRINP1, PAM, CHSY3, RAB2A, HMGN1, ZNF704, SELENOS, SLC25A13, VEZF1, AICDA,
ATP2B4, ARMCX5-GPRASP2, UBE2E2, ICE2, P4HA1, UBP1, SIPA1L2, PIK3C2A, SEMA3C, TACC1, TAOK1, RDX, TM9SF3, BTBD7, CHN1, LARP4, DNAJC14, NAV3, RAB27B, ATP2B2, UBE2Q2, CHL1, NAV2, SPRY2, ARL8A,
CLCC1, IQSEC1, MBNL2, TANC1, RAB11FIP1, G3BP1, COL4A1, SEC63, CUL5, PCNX1, SEC62, RFC5, RAP1GAP2, KLF7, MTCL1, RRP1B, ZBED4, MBNL1, RREB1, BAZ1B, PHF2, ANTXR1, CCDC14, NECTIN4, NBEA,
PRKD3, SOX6, PBX1, ADARB2, TRIM4, MIDEAS, PTPN2, SERTAD2, FBLN2, DNAL1, STK4, TSN, DENND5A, UBE2V2, ANKRD52, CALM2, PDS5A, FHIP2A, SMAD9, CDH13, KMT5B, TMEM237, ABHD3, PKIA, SLC6A6,
PDLIM5, JPH1, RPAIN, TCEA1, E2F3, PPIG, GLRB, RAB23, JAZF1, SHCBP1, FAM241A, GSKIP, SYNJ2, FBN2, RAD21, PYGL, CELF2, CRYBG1, BCL7A, FGF7, TSLIG2, FLNB, OTUB1, GJA1, POLK,
THSD7A, SHOC2, WASF3, QSER1, FBXW11, SVIL, NRIP1, COQ7, TRIM13, RAB5C, ZBTB33, USP14, MAP1B, ETV3, POLR2M, ABCC5, USP6NL, HNRNPH2, FRMD3, S100A6, SLC2A3, SEPTIN3, ARSK, NUCLEOLIN, NAA25,
CSRNP2, TRIB1, MAPK1, ENDOD1, TMEM263, NECAB1, TMOD2, FSAF1, DIP2B, NEK7, KIF13A, ARL5A, SUCO, GOLM2, ALDH9A1, ARK2N, NELL2, SPSB1, ZNF805, SEC11C, SUN1, NUDT21, RAP1B, MRPL49, GALNT4,
PRKAA1, MTUS1, FAXC, PDK4, RHOQ, H2AZ2, TLK1, NAP1L1, FZD5, RORA, NXPH1, SET, LZTS2, TNRC6B, CEP57, CXCL8, ZNF451, STX2, FBXO21, TSPAN3, RNF125, CYTH3, PTPRJ, BMP2, TAB2,
KLF9, ATP1B1, LRP6, EPC1, CHUK, RHOT1, ZFY, SYNE1, EIF4E, GPR63, KIF24, SLC10A7, SCRN1, ZNF35, PPP1R9A, GATA2, SLC35D1, SCAMP2, SLC17A5, MTDH, GFPT1, THBS1, NHLRC2, BIRC3, CYLD,
LMBR1, BCAS2, SLC25A24, TRRAP, COPS8, NETO1, TUBA1B, HSPA12A, SLC25A40, PAIP1, ATP1B3, LDLR, MFSD6, BASP1, PHF3, MEGF10, LPCAT1, CLK4, RIMS3, GPHN, SP1, PLXNA1, WDR33, SLC5A3, BTG1,
STT3B, ANOS1, TBK1, MTNAP1, CDH11, UNC50, LMNB2, CAPZA2, PPTC7, SLCO1A2, FLVCR1, AXIN1, ATAD1, PPARA, ARHGAP11A, TIAM1, SUSD6, GRSF1, ASB1, RBFOX3, ZNF264, KMT2D, ANKRD12, E2F6, LMTK2,
MEGF9, IFIT2, RNF213, RPS3, CHST3, CNOT6, FUT4, CHMP1B, CMIP, SRSF10, SOX1, PLSCR4, STK24, HTD2, PROX1, LSM8, CTDSPL2, COG3, GNG11, PHAF1, KBTBD2, IL6ST, FGF13, ZMYND19, GFRA1,
RSF1, NECTIN3, NHERF1, AFF4, FMNL3, RMC1, LIMCH1, CDC73, RNF144B, SLC30A7, HIVEP2, NET1, HMGCS1, YWHAZ, SLC6A1, TSPYL1, ACSL4, FNDC3A, TRPS1, PRLR, SLC25A36, ZFHX4, SOBP, JPT1, ZNF706,
COA3, TMEM170A, ZBTB38, SPAST, HECTD2, GSK3B, AL445524.2, FAR1, SMG1, LRRC8C, WDR43, CPNE8, TSC22D1, TIMP3, MARK1, SLC71A1, KMT2A, KDM5B, TBC1D22B, POGZ, ATL1, MFN1, PTPRE, MARCKS, ZMIZ2,
GBF1, KLHL36, MYT1L, MAP3K13, AL135905.2, TFB2M, LIN54, MAP3K2, MAP4K3, AL353671.1, RPA2, JADE1, MFSD1, M6PR, CXCL10, SNIP1, GABRB2, SUV39H1, FBXO5, TCF4, MARS1, BCOR, TP53INP1, GINS1, USP12,
ZFR, NRAS, RBM5, COL9A3, NFKBIZ, TMEM165, PABPC4L, SLITRK5, TIA1, EMSY, FOXO3, RBBP6, TOB2, NTN4, WDR37, FBXO34, ARFGEF1, VPS4B, TMEM106B, ARIH1, ZYG11B, GNPDA2, ATG2B, CD83, NFIB,
HS3ST3B1, DMXL1, SOCS7, PDIA5, NAB1, FZD4, CCNE2, FZD3, TBC1D4, SORBS2, YIPF4, SORT1, NRXN3, FCHO2, NUDCD1, PEX13, KIF11, SF3B3, SLC25A12, GTF2H1, SERPINE2, PDGFC, ANKRD28, CDC14A, MAP7D3,
NAMPT, AUNIP, RRP15, SBNO1, FAM135A, EXOC1, ZNF507, SOX11, ZZZ3, NCKAP5, API5, MRFAP1, SREBF1, PDPK1, KCNJ10, PDIA3, PURB, RBM23, MED13, TAF3, STAM, HIF1A, TPM3, NID1, PACRGL,
ERN1, GNG12, EGFR, MT2A, METTL21A, DZIP3, TET2, KRAS, CALM1, SVEP1, INS-IGF2, HERPUD2, GPRASP3, CASD1, GLCE, SOD2, RRM2B, DAB2IP, RGS17, QKI, ABI2, LRIF1, PUM1, CAMK2N1, RAB22A,
NETO2, IRX3, WNK1, VHL, GOLGA3, FBXO11, STARD13, OSBPL11, KCTD15, EFNA3, TMCO1, TRAM2, PALS1, REEP5, NEDD4L, SYVN1, TAL1, ERCC3, HMGXB4, ADAMTSL1, ARFGEF2, TULP4, ASAP1, SLC38A2, SNRPB2,
PLAG1, MOB1B, ATRX, BTBD3, GPM6A, NUFIP2, DOCK3, AMOTL1, SPRYD3, COL4A6, RAB18, ZBTB20, ZNF254, KCNIP4, ADAM10, RLF, GPAM, IPO7, UBE2W, FAM114A1, SRGAP1, SYNGAP1, ACSL3, MED4, KLF3,
LRIG1, ZIC2, UBE2Q1, GDAP2, CCNT2, ACER3, GLCCI1, ZDHHC21, ZNF675, TBC1D8, CC2D1B, UBE2A, SP4, AUTS2, PSD3, ZNF638, UGDH, CXCR4, VGLL4, EPG5, R3HDM1, ENAH, RAC1, THBS2, TJP1,
NAA30, INHBA, GAPVD1, IGF2BP2, RB1CC1, SF3B4, DDX5, CPSF1, ZNF721, AP001273.2, POC1B-GALNT4, HOXC9, PRR12, ELK3, CPEB2, C5orf15, ANKRD27, WSB1, ZNF543, ZDHHC17, CMTM6, PPP2CA, CCDC88A, PTCHD1, HOXA13,
HPS3, ETV1, PHF12, C1S, PI4KB, CAMK4, MZT1, DACH1, EYA1, CDH2, CDH20, LNPK, PLK1, UBE2N, DUSP11, ZC2HC1A, CADPS, BMI1, GNB1, GABPB1, CCNG2, G3BP2, NCOA7, PTGES3, WNT5A,
HNRNPA0, PPP1R12A, HDGFL3, AGPAT5, NUP160, ACVR1B, PARVA, YY1, ZFP37, RASL11B, ASPNAT, BTAF1, GPR176, RNPS1, MKLN1, CAV1, TRIM37, RBL1, ZNF652, IRS2, ACTR1B, ANKMY2, ITGB1, COBLL1, GPD1L,
BMPR1A, HACD3, PTK2, PUM2, UBL3, RAB27A, RASSF8, BCL6, CADM2, KIF26B, DDX3X, EIF1AX, UBE3A, SRSF11, JMJD1C, STAG1, EIF4ENIF1, PPM1A, HELZ, ACVR2A, RFC1, WDFY3, UBXN4, INTS6, KIF16B,
TRIP10, CCDC186, MEA1, PITPNB, MME, EPHA7, FKTN, GMCL1, ZKSCAN8, SPATA13, SEC24D, TNKS2, GCLC, SMARCD2, PAPOLA, TNRC6A, CLSTN1, ELMO2, SMIM13, RNF13, AHDC1, NRP2, LY75, SACS, CLPX,
SERP1, TM2D3, NDUFB5, OAS3, POLR1A, ACBD3, SCYL1, FLRT3, KIF2A, SDHAF3, AKIRIN1, PDGFA, SLAIN2, GATAD2B, MBNL3, SAV1, FOXJ3, GATM, ID4, EGLN1, SLC7A11, PTEN, FHIP1A, CACNB4, PPP2R1B,
GIT1, SPEN, MYO5A, TRIM22, DIP2A, FBXL19, TMEM170B, ZNF711, CREBRF, GJC1, RNF38, ZNF618, ABHD17B, ATP13A3, LATS1, RAD51C, TRIR, RASD1, EFNA5, B4GALT4, ATAD2B, HS6ST2, TAF4, OTUD1, RC3H2,
PMP22, TRIM25, DOCK9, UNC119B, CARM1, SKA2, DYNC1LI2, POU4F1, CLDN12, IGFBP1, ABHD17C, LRP1B, GNAI3, WDFY1, UBE2D3, ELOVL5, ZEB2, FBXL3, SUFU, CXCL3, GOLGA1, MAP3K20, NR4A1, FER, CPD,
L1CAM, PFN2, LRRC8B, SLC2A14, FBRS, RNF220, CSPG5, MAML2, GINS3, SLC35E1, PRPF38B, MBTD1, STK17A, RBM48, SIK2, KMT2C, SGO1, KAT6A, TGFBRAP1, DDX50, BCL11B, SAT1, CSRNP3, FGF2, INTS14,
ATP5F1B, APPL1, KLF15, MYBL1, MRPS27, CERK, ETNK1, ADCY1, GRIN2A, MEF2A, CARNMT1, ZNF148, ARHGAP12, NIPA1, CYRIB, TBX2, TLE4, CXADR, SLK, CNN3, ESF1, TAOK3, REV3L, PPFIA1, JUN,
BCL2, PPP6R3, ATXN7, PRR14L, WASHC4, RPGR, JDP2, DNM1L, KIF26A, EMILIN2, CHM, PTCH1, LRRFIP1, EGR2, UBE2K, FBXO32, MYO10, ANKRD1, FNIP1, XPO7, FAM76B, AGPAT4, ABL2, PDCD2, RIGI,
ZNF609, NUP133, ZNF273, HBS1L, MAP7, AGFG1, ZBTB11, HSD17B12, REEP1, CLIP1, ETF1, RPL7A, SS18L1, SH3BGRL2, ABTB2, HOXB8, HIC2, SLIT2, ELAVL2, CAV2, ATP5PF, SDHAF4, CDH8, PDP1, CALD1,
CDYL, SOS2, GLIS3, HMGA2, CAMSAP2, ACTR10, ZNF362, PDE7B, VDAC1, TENM1, LYRM2, SRF, ITPRIPL2, ATP5F1A, GABRG2, RYBP, AKAP11, NPAS2, FKBP14, ATP11A, RCAN2, KEAP1, ANP32B, ZNF800, GRHL2,
RBM26, TMPO, AP3S1, TOMM20, RAB40C, PTP4A1, HP1BP3, DNAJC12, CAMTA1, KMT2E, PI15, FOXO1, RPS6KA3, AGAP3, ARCN1, HVCN1, FLI1, THOC2, SHC3, SETD7, DNAJA2, VGLL3, GOT1, H1-0, TOPBP1,
UBQLN2, NRDE2, NCOA1, LAMTOR3, WAC, REV1, NEK2, SERPINB9, TSC22D2, GOLM1, KIF5B, ROCK2, AC118553.2, PDPN, HLF, NME1, FNIP2, TASOR, TMF1, NCOA6, LCOR, BRD1, STXBP5L, PAN3, AP001931.2,
ATP9A, MXD4, GORASP2, TPMT, SMAD2, ARID1A, GRHL1, IRX2, PPP3R1, GRIN3A, CTNND2, TUBE1, PACC1, RPP14, EEA1, IL2RB, RABGAP1L, AGO1, SETD1A, FAM91A1, GHITM, RIC1, HERC1, PIK3R1, VAMP2,
SSH2, ZNF644, TRAPPC6B, RAB3IP, ZNF91, HIVEP1, PPP1R8, KAT6B, TNFSF11, FAM169A, DHX36, ITGAV, AMER2, NUP153, NDUFS8, PPP3CB, ZNF268, FAT3, SCRIB, RIMKLB, SH2B3, TUBA1A, MED13L, LRP12, KIAA1671,
DGKD, MIER3, LSM14A, CLOCK, CREBBP, KPNA4, PLEKHB2, MPHOSPH6, WTAP, WDR26, TTBK2, DNAJC13, IFRD1, C4orf46, CKS2, HHIP, MTPN, JAG2, ZNF791, RASAL2, FBXO38, MAP2K4, RAPGEF2, LYPD6, AKAP1,
KIF3A, MTMR12, NDUFA9, SYPL1, SWAP70, ATAD2, ITGA2, TRIM33, TYW3, FLRT2, IFI16, NDST1, KDM6A, ZCCHC8, FXR1, ZNF827, INSR, WDR36, SCAF8, NOL4L, ZNF587, APP, LONRF1, SLITRK4, FOXP1,
ELAVL1, SRI, HNRNPA2B1, MRTFB, TNFRSF10B, CTU2, KDM6B, LAMP1, RMP64, SMC6, ZFAND5, POLE3, AFF3, ZNF217, SEMA4C, MIB1, BTF3L4, EPB41L5, KIF14, CCNL2, NFAT5, HTR2A, TMEM68, LIPG, PPP3CA,
ZFX, MAN1A1, GLUL, SIN3A, GEMIN6, BPTF, DAAM1, KCNJ6, MMS19, GRAMD1B, ANK2, TIMM10B, ARHGEF7, MOSPD2, AHNAK, MYCBP2, RLIM, CUX1, RALBP1, LGR4, BCL11A, MADD, ZC3HAV1, JMY, RAB5A,
CHD9, FZD7, CCDC50, EDRF1, PIM1, L3MBTL3, SF3B1, AKAP12, NCOA3, PANK3, C1RL, RAB8B, TMED7, DMD, CTDSPL, MED17, STIM2, PLEKHA5, FUBP1, DIDO1, CCDC6, PRRX1, BRD7, EFEMP1, KDM3A,
MAPK6, KCMF1, CAP2, NEO1, NUS1, NCOA2, PSMG2, PIM3, IKZF2
